Transcription factor: Smad3 (SMAD family member 3)
Species: Mus musculus
Database: TFLink, small-scale evidence

Targets (68):
- Nkx3-1 (NK3 homeobox 1): inferred by curator [TRED]; PMID 17202159
- Myc (Myc proto-oncogene, bHLH transcription factor): chromatin immunoprecipitation assay, inferred by curator [GTRD, TRED, TRRUST]; PMID 15241418, 14993291, 27924024, 17202159, 29087512
- Itga5 (integrin alpha 5 (fibronectin receptor alpha)): chromatin immunoprecipitation assay, inferred by curator [GTRD, TRED]; PMID 27924024, 17202159
- Dapk1 (death associated protein kinase 1): chromatin immunoprecipitation assay, inferred by curator [GTRD, TRRUST]; PMID 29087512, 27924024, 11740493
- Tagln (transgelin): chromatin immunoprecipitation assay, inferred by curator [GTRD, TRRUST]; PMID 17981798, 29087512, 16224064, 27924024
- Smad7 (SMAD family member 7): chromatin immunoprecipitation assay, inferred by curator [GTRD, TRRUST]; PMID 15886838, 29087512, 10559222, 27924024
- Ccn3 (cellular communication network factor 3): chromatin immunoprecipitation assay, inferred by curator [GTRD, TRRUST]; PMID 27924024, 29087512, 21618206
- Ocln (occludin): chromatin immunoprecipitation assay, inferred by curator [GTRD, TRRUST]; PMID 19597490, 29087512, 27924024
- Bcl2 (B cell leukemia/lymphoma 2): chromatin immunoprecipitation assay, inferred by curator [GTRD, TRED]; PMID 27924024, 17202159
- Il23a (interleukin 23, alpha subunit p19): chromatin immunoprecipitation assay, inferred by curator [GTRD, TRRUST]; PMID 18802055, 29087512, 27924024
- Tnfsf13b (tumor necrosis factor (ligand) superfamily, member 13b): chromatin immunoprecipitation assay, inferred by curator [GTRD, TRRUST]; PMID 29087512, 27924024, 18334541
- Col3a1 (collagen, type III, alpha 1): chromatin immunoprecipitation assay, inferred by curator [GTRD, TRED]; PMID 27924024, 17202159
- Sstr2 (somatostatin receptor 2): chromatin immunoprecipitation assay, inferred by curator [GTRD, TRED, TRRUST]; PMID 17202159, 27924024, 29087512, 11278805
- Ctnnb1 (catenin beta 1): chromatin immunoprecipitation assay, inferred by curator [GTRD, TRED]; PMID 27924024, 17202159
- Myocd (myocardin): chromatin immunoprecipitation assay, inferred by curator [GTRD, TRRUST]; PMID 27924024, 29087512, 21402709
- Runx2 (runt related transcription factor 2): chromatin immunoprecipitation assay, inferred by curator [GTRD, TRRUST]; PMID 29087512, 16227596, 27924024
- Lgals9 (lectin, galactose binding, soluble 9): chromatin immunoprecipitation assay, inferred by curator [GTRD, TRRUST]; PMID 29087512, 27924024, 25065622
- Serpine1 (serine (or cysteine) peptidase inhibitor, clade E, member 1): inferred by curator [TRRUST]; PMID 24002653, 29087512
- Nol3 (nucleolar protein 3 (apoptosis repressor with CARD domain)): chromatin immunoprecipitation assay, inferred by curator [GTRD, TRED]; PMID 27924024, 17202159
- Tgfb1 (transforming growth factor, beta 1): chromatin immunoprecipitation assay, inferred by curator [GTRD, TRED]; PMID 27924024, 17202159
- Snai1 (snail family zinc finger 1): chromatin immunoprecipitation assay, inferred by curator [GTRD, TRRUST]; PMID 27924024, 18978814, 29087512, 18618014
- Pparg (peroxisome proliferator activated receptor gamma): inferred by curator [TRED, TRRUST]; PMID 21836474, 17202159, 29087512
- Ccl2 (C-C motif chemokine ligand 2): chromatin immunoprecipitation assay, inferred by curator [GTRD, TRRUST]; PMID 29087512, 27924024, 14752027
- Cldn3 (claudin 3): chromatin immunoprecipitation assay, inferred by curator [GTRD, TRRUST]; PMID 19597490, 29087512, 27924024
- Col1a2 (collagen, type I, alpha 2): inferred by curator [TRRUST]; PMID 16126788, 29087512, 20595680, 22048127
- Cxadr (coxsackie virus and adenovirus receptor): chromatin immunoprecipitation assay, inferred by curator [GTRD, TRRUST]; PMID 19597490, 29087512, 27924024
- Vegfa (vascular endothelial growth factor A): chromatin immunoprecipitation assay, inferred by curator [GTRD, TRRUST]; PMID 17053163, 29087512, 27924024
- Ccn2 (cellular communication network factor 2): chromatin immunoprecipitation assay, inferred by curator [GTRD, TRRUST]; PMID 29087512, 16469114, 27924024
- Cebpd (CCAAT/enhancer binding protein delta): chromatin immunoprecipitation assay, inferred by curator [GTRD, TRED]; PMID 27924024, 17202159
- Mmp9 (matrix metallopeptidase 9): inferred by curator [TRRUST]; PMID 29087512, 16619037
- Gast (gastrin): inferred by curator [TRED, TRRUST]; PMID 15292219, 17202159, 29087512, 16139800
- Il9 (interleukin 9): inferred by curator [TRRUST]; PMID 29087512, 23913959, 22503540
- Enpp1 (ectonucleotide pyrophosphatase/phosphodiesterase 1): inferred by curator [TRRUST]; PMID 25303897, 29087512
- Jun (Jun proto-oncogene, AP-1 transcription factor subunit): chromatin immunoprecipitation assay, inferred by curator [GTRD, TRRUST]; PMID 29087512, 10022869, 16139800, 27924024
- Angptl2 (angiopoietin-like 2): chromatin immunoprecipitation assay, inferred by curator [GTRD, TRRUST]; PMID 29087512, 23261458, 27924024
- Pex6 (peroxisomal biogenesis factor 6): chromatin immunoprecipitation assay, inferred by curator [GTRD, TRED]; PMID 27924024, 17202159
- Foxp3 (forkhead box P3): inferred by curator [TRRUST]; PMID 18157133, 29087512
- Pcna (proliferating cell nuclear antigen): chromatin immunoprecipitation assay, inferred by curator [GTRD, TRED]; PMID 27924024, 17202159
- Tpsab1 (tryptase alpha/beta 1): inferred by curator [TRRUST]; PMID 29087512, 16730810
- Rif1 (replication timing regulatory factor 1): chromatin immunoprecipitation assay, inferred by curator [GTRD, TRRUST]; PMID 25569105, 29087512, 27924024
- Bax (BCL2-associated X protein): chromatin immunoprecipitation assay, inferred by curator [GTRD, TRED]; PMID 27924024, 17202159
- Sirt1 (sirtuin 1): chromatin immunoprecipitation assay, inferred by curator [GTRD, TRRUST]; PMID 23161884, 29087512, 27924024, 22610349
- Fshb (follicle stimulating hormone beta): inferred by curator [TRRUST]; PMID 20371653, 29087512
- Fn1 (fibronectin 1): chromatin immunoprecipitation assay, inferred by curator [GTRD, TRRUST]; PMID 12207925, 29087512, 27924024
- Gadd45b (growth arrest and DNA-damage-inducible 45 beta): chromatin immunoprecipitation assay, inferred by curator [GTRD, TRRUST]; PMID 12933797, 29087512, 27924024
- Fbln5 (fibulin 5): inferred by curator [TRRUST]; PMID 16837650, 29087512
- Plau (plasminogen activator, urokinase): chromatin immunoprecipitation assay, inferred by curator [GTRD, TRRUST]; PMID 29087512, 27924024, 21798735
- Col1a1 (collagen, type I, alpha 1): chromatin immunoprecipitation assay, inferred by curator [GTRD, TRED]; PMID 27924024, 17202159
- Sf3b2 (splicing factor 3b, subunit 2): chromatin immunoprecipitation assay, inferred by curator [GTRD, TRED]; PMID 27924024, 17202159
- Gsc (goosecoid homeobox): inferred by curator [TRRUST]; PMID 29087512, 9702197
- Cdh1 (cadherin 1): inferred by curator [TRRUST]; PMID 19597490, 29087512
- Il2 (interleukin 2): inferred by curator [TRRUST]; PMID 21862595, 29087512
- H19 (H19, imprinted maternally expressed transcript): inferred by curator [TRRUST]; PMID 29087512, 20427289
- Psme3 (proteaseome (prosome, macropain) activator subunit 3 (PA28 gamma, Ki)): chromatin immunoprecipitation assay, inferred by curator [GTRD, TRRUST]; PMID 27924024, 29087512, 24157709
- Col5a1 (collagen, type V, alpha 1): chromatin immunoprecipitation assay, inferred by curator [GTRD, TRED]; PMID 27924024, 17202159
- Cdk2 (cyclin dependent kinase 2): chromatin immunoprecipitation assay, inferred by curator [GTRD, TRED]; PMID 27924024, 17202159
- Il31 (interleukin 31): inferred by curator [TRRUST]; PMID 24140943, 29087512
- Gnrhr (gonadotropin releasing hormone receptor): inferred by curator [TRED]; PMID 17202159
- Eif4enif1 (eukaryotic translation initiation factor 4E nuclear import factor 1): chromatin immunoprecipitation assay, inferred by curator [GTRD, TRED]; PMID 27924024, 17202159
- Acta2 (actin alpha 2, smooth muscle, aorta): chromatin immunoprecipitation assay, inferred by curator [GTRD, TRED, TRRUST]; PMID 15306544, 21990365, 27924024, 17202159, 29087512, 17303001
- Col2a1 (collagen, type II, alpha 1): chromatin immunoprecipitation assay, inferred by curator [GTRD, TRRUST]; PMID 19828133, 29087512, 27924024
- Cdkn2b (cyclin dependent kinase inhibitor 2B): chromatin immunoprecipitation assay, inferred by curator [GTRD, TRRUST]; PMID 15241418, 29087512, 27924024
- Cebpb (CCAAT/enhancer binding protein beta): chromatin immunoprecipitation assay, inferred by curator [GTRD, TRED]; PMID 27924024, 17202159
- Dspp (dentin sialophosphoprotein): inferred by curator [TRED]; PMID 17202159
- Nedd9 (neural precursor cell expressed, developmentally down-regulated gene 9): chromatin immunoprecipitation assay, inferred by curator [GTRD, TRRUST]; PMID 15051726, 29087512, 27924024
- Tpt1 (tumor protein, translationally-controlled 1): chromatin immunoprecipitation assay, inferred by curator [GTRD, TRRUST]; PMID 29087512, 27924024, 14755691
- Erbin (Erbb2 interacting protein): chromatin immunoprecipitation assay, inferred by curator [GTRD, TRED]; PMID 27924024, 17202159
- Ppargc1a (peroxisome proliferative activated receptor, gamma, coactivator 1 alpha): inferred by curator [TRRUST]; PMID 24002653, 29087512
